Organism: Homo sapiens
Source: Enrichr library GeDiPNet 2023
Set type: genes associated with a disease
Resource: http://gedipnet.bicnirrh.res.in/

Genes (83):
- ACE (angiotensin I converting enzyme)
- ACO2 (aconitase 2)
- ADAMTSL3 (ADAMTS like 3)
- ADORA1 (adenosine A1 receptor)
- AHI1 (Abelson helper integration site 1)
- ALB (albumin)
- BACH2 (BACH transcriptional regulator 2)
- BCL3 (BCL3 transcription coactivator)
- CARD11 (caspase recruitment domain family member 11)
- CARINH (colitis associated IRF1 antisense regulator of intestinal homeostasis)
- CASC15 (cancer susceptibility 15)
- CCDST (cervical cancer associated DHX9 suppressive transcript)
- CD247 (CD247 molecule)
- CEP295NL (CEP295 N-terminal like)
- CLEC16A (C-type lectin domain containing 16A)
- COG6 (component of oligomeric golgi complex 6)
- CYP1B1 (cytochrome P450 family 1 subfamily B member 1)
- CYP20A1 (cytochrome P450 family 20 subfamily A member 1)
- D2HGDH (D-2-hydroxyglutarate dehydrogenase)
- DAPK1 (death associated protein kinase 1)
- DCAF1 (DDB1 and CUL4 associated factor 1)
- EEFSEC (eukaryotic elongation factor, selenocysteine-tRNA specific)
- ERMP1 (endoplasmic reticulum metallopeptidase 1)
- FLG (filaggrin)
- FOXA3 (forkhead box A3)
- GATA3 (GATA binding protein 3)
- GJA1 (gap junction protein alpha 1)
- GLB1 (galactosidase beta 1)
- GNA15 (G protein subunit alpha 15)
- GSDMB (gasdermin B)
- IFNG (interferon gamma)
- IL18R1 (interleukin 18 receptor 1)
- IL2RA (interleukin 2 receptor subunit alpha)
- IL33R (interleukin 33 receptor)
- IL4R (interleukin 4 receptor)
- IL6R (interleukin 6 receptor)
- IL7R (interleukin 7 receptor)
- IQCH (IQ motif containing H)
- IRAG1 (inositol 1,4,5-triphosphate receptor associated 1)
- ITK (IL2 inducible T cell kinase)
- ITPKA (inositol-trisphosphate 3-kinase A)
- ITPKB (inositol-trisphosphate 3-kinase B)
- JAZF1 (JAZF zinc finger 1)
- LINC00299 (long independently transcribed non-coding RNA 299)
- LINC01063 (long independently transcribed non-coding RNA 1063)
- LPP (LIM domain containing preferred translocation partner in lipoma)
- MAP3K14-AS1 (MAP3K14 antisense RNA 1)
- MYRF (myelin regulatory factor)
- NPNT (nephronectin)
- OTULINL (OTU deubiquitinase with linear linkage specificity like)
- PEPD (peptidase D)
- PEX14 (peroxisomal biogenesis factor 14)
- PLXNC1 (plexin C1)
- PRKCQ-AS1 (PRKCQ antisense RNA 1)
- PRR5L (proline rich 5 like)
- PTPRC (protein tyrosine phosphatase receptor type C)
- RAD51B (RAD51 paralog B)
- RERE (arginine-glutamic acid dipeptide repeats)
- RIC1 (RIC1 partner of RAB6A GEF complex)
- RORA (RAR related orphan receptor A)
- RTEL1 (regulator of telomere elongation helicase 1)
- RTEL1-TNFRSF6B (RTEL1-TNFRSF6B readthrough (NMD candidate))
- RUNX1 (RUNX family transcription factor 1)
- SEPTIN8 (septin 8)
- SHARPIN (SHANK associated RH domain interactor)
- SMAD3 (SMAD family member 3)
- SPATA32 (spermatogenesis associated 32)
- STAT6 (signal transducer and activator of transcription 6)
- SUOX (sulfite oxidase)
- TBL1XR1 (TBL1X/Y related 1)
- TFRC (transferrin receptor)
- TGFBR1 (transforming growth factor beta receptor 1)
- TH2LCRR (T helper type 2 locus control region associated RNA)
- TIMP2 (TIMP metallopeptidase inhibitor 2)
- TLR1 (toll like receptor 1)
- TMEM258 (transmembrane protein 258)
- TNF (tumor necrosis factor)
- TNFAIP8 (TNF alpha induced protein 8)
- TSPAN14 (tetraspanin 14)
- TSPAN8 (tetraspanin 8)
- UBAC2 (UBA domain containing 2)
- ZFP36L1 (ZFP36 like 1 zinc finger CCCH-type)
- ZNF652 (zinc finger protein 652)

Gene list: Respiratory Tract Diseases
